Organism: Sus scrofa
Source: Gene Ontology annotations
Aspect: biological process
Evidence codes: IEA electronic annotation

Genes annotated directly (2):
- NODAL (nodal growth differentiation factor): involved in, IEA
- ACVR1C (activin A receptor type 1C): involved in, IEA

GO term: negative regulation of chorionic trophoblast cell proliferation
Any process that stops, prevents or reduces the frequency, rate or extent of chorionic trophoblast cell proliferation.
Identifier: GO:1901383
Synonyms: down regulation of chorionic trophoblast cell proliferation; down-regulation of chorionic trophoblast cell proliferation; downregulation of chorionic trophoblast cell proliferation
Parent terms: is a negative regulation of cell population proliferation; is a regulation of chorionic trophoblast cell proliferation
Regulates: negatively regulates chorionic trophoblast cell proliferation
